citric acid
Homo sapiens, DSigDB

Evidence: ChEMBL activity

Targets (2):
- ALDH1A1 (aldehyde dehydrogenase 1 family member A1): Potency 12589.3 nM
- KDM4A (lysine demethylase 4A): Potency 79432.8 nM
